Organism: Bos taurus
Source: Gene Ontology annotations
Aspect: biological process
Evidence codes: IDA direct assay; IEA electronic annotation

Genes annotated directly (3):
- ATP1B1 (ATPase Na+/K+ transporting subunit beta 1): involved in, IEA
- ANXA5 (annexin A5): involved in, IDA PMID:8700157
- ANXA6 (annexin A6): involved in, IDA PMID:8700157

Further genes annotated to more specific terms (47):
- A0A3Q1MR28
- AFG3L2 (AFG3 like matrix AAA peptidase subunit 2)
- AKAP6 (A-kinase anchoring protein 6)
- ANK2 (ankyrin 2)
- CACNA2D1 (calcium voltage-gated channel auxiliary subunit alpha2delta 1)
- CACNG1 (calcium voltage-gated channel auxiliary subunit gamma 1)
- CACNG6 (calcium voltage-gated channel auxiliary subunit gamma 6)
- CALM (calmodulin-like)
- CALM2 (calmodulin 2)
- CAPN3 (calpain 3)
- CBARP (CACN subunit beta associated regulatory protein)
- CD19 (CD19 molecule)
- CXCL10 (C-X-C motif chemokine ligand 10)
- CXCL11 (C-X-C motif chemokine ligand 11)
- CXCL9 (C-X-C motif chemokine ligand 9)
- CXCR3 (C-X-C motif chemokine receptor 3)
- DHRS7C (dehydrogenase/reductase 7C)
- EPO (erythropoietin)
- F2R (coagulation factor II thrombin receptor)
- F2RL3 (F2R like thrombin or trypsin receptor 3)
- FKBP1A (FKBP prolyl isomerase 1A)
- FKBP1B (FKBP prolyl isomerase 1B)
- FYN (FYN proto-oncogene, Src family tyrosine kinase)
- GPER1 (G protein-coupled estrogen receptor 1)
- GRM6 (glutamate metabotropic receptor 6)
- KCNK16 (potassium two pore domain channel subfamily K member 16)
- KCNN4 (potassium calcium-activated channel subfamily N member 4)
- LOC112445968 (peptidyl-prolyl cis-trans isomerase FKBP1A-like)
- LOC783879 (glutathione S-transferase mu 1)
- MCUB (mitochondrial calcium uniporter dominant negative subunit beta)
- MS4A1 (membrane spanning 4-domains A1)
- NPSR1 (neuropeptide S receptor 1)
- P2RX4 (purinergic receptor P2X 4)
- PDPK1 (3-phosphoinositide dependent protein kinase 1)
- PLCG1 (phospholipase C gamma 1)
- PLN (phospholamban)
- PML (PML nuclear body scaffold)
- PSEN2 (presenilin 2)
- PTK2B (protein tyrosine kinase 2 beta)
- RYR2 (ryanodine receptor 2)
- SNCA (synuclein alpha)
- SPG7 (SPG7 matrix AAA peptidase subunit, paraplegin)
- TMEM38A (transmembrane protein 38A)
- TMEM38B (transmembrane protein 38B)
- TRPC1 (transient receptor potential cation channel subfamily C member 1)
- UBASH3B (ubiquitin associated and SH3 domain containing B)
- UCP2 (uncoupling protein 2)

GO term: regulation of calcium ion transmembrane transport
Any process that modulates the frequency, rate or extent of calcium ion transmembrane transport.
Identifier: GO:1903169
Synonyms: regulation of calcium ion membrane transport; regulation of transmembrane calcium transport
Parent terms: is a regulation of calcium ion transport; is a regulation of monoatomic cation transmembrane transport
Regulates: regulates calcium ion transmembrane transport
Child terms with annotated genes: regulation of calcium ion transport into cytosol (3); regulation of release of sequestered calcium ion into cytosol (30); regulation of calcium import into the mitochondrion (5); regulation of calcium ion transmembrane transport via high voltage-gated calcium channel (3); negative regulation of calcium ion transmembrane transport (8); positive regulation of calcium ion transmembrane transport (17); regulation of calcium ion import across plasma membrane (4); regulation of calcium ion export across plasma membrane (1)
